regulation of ARF protein signal transduction
Caenorhabditis elegans, Gene Ontology annotations

Any process that modulates the frequency, rate or extent of ARF protein signal transduction.

Identifier: GO:0032012
Parent terms: is a regulation of small GTPase mediated signal transduction
Regulates: regulates ARF protein signal transduction
Aspect: biological process
Evidence codes: IBA biological aspect of ancestor; IEA electronic annotation

Genes annotated directly (2):
- rfgp-1 (ADP-ribosylation factor GTPase-activating protein 1): involved in, IBA
- git-1 (Arf-GAP domain-containing protein): involved in, IEA; IBA

Genes annotated directly: involved in, IEA (6):
agef-1, bris-1, efa-6, gbf-1, grp-1, Y106G6G.2
